chemosensory jump behavior
Drosophila melanogaster, Gene Ontology annotations

The sudden, usually upward, movement off the ground or other surface through sudden muscular effort in the legs, following exposure to a chemical substance.

Identifier: GO:0007636
Synonyms: chemosensory jump behaviour; jump response to chemical stimulus
Parent terms: is a jump response; is a chemosensory behavior
Aspect: biological process
Evidence codes: IMP mutant phenotype

Genes annotated directly (1):
- acj6 (abnormal chemosensory jump 6): involved in, IMP PMID:2510161
